# GS-9667

Organism: Homo sapiens
Source: Probes & Drugs

Targets (4):
- ADORA1 (adenosine A1 receptor): agonist, partial agonist; biochemical pActivity 7.26; cellular pActivity 6.46; drug target
- ADORA2A (adenosine A2a receptor): agonist; biochemical pActivity 5.0
- ADORA2B (adenosine A2b receptor): agonist; biochemical pActivity 4.3
- ADORA3 (adenosine A3 receptor): agonist; biochemical pActivity 6.0
